# developmental and epileptic encephalopathy 44

Organism: Rattus norvegicus
Source: Rat Genome Database disease ontology annotations
Evidence codes: ISO sequence orthology

A developmental and epileptic encephalopathy characterized by onset in the first year of life of refractory infantile spasms or myoclonus with developmental stagnation and severe neurologic impairment after seizure onset that has material basis in homozygous or compound heterozygous mutation in the UBA5 gene on chromosome 3q22.

Genes annotated directly (1):
- Uba5 (ubiquitin-like modifier activating enzyme 5): ISO from OMIM; ISO from ClinVar PMID:25741868

Identifier: DOID:0080424
Synonyms: DEE44; early infantile epileptic encephalopathy 44; EIEE44
Parent terms: is a early infantile epileptic encephalopathy; is a autosomal recessive disease; is a developmental and epileptic encephalopathy
